chr9 106154124 106178927
Mus musculus, miEAA, miRBase Cluster precursor

microRNAs (2):
- mmu-let-7g
- mmu-mir-135a-1
